microRNA set: planar cell polarity pathway involved in axon guidance (GO:1904938)
Species: Homo sapiens
Database: miEAA, GO Annotations indirect mature

microRNAs (21):
hsa-miR-4529-5p hsa-miR-4701-5p hsa-miR-7-5p hsa-miR-548s hsa-miR-1251-5p hsa-miR-7111-3p hsa-miR-3187-3p hsa-miR-1238-3p hsa-miR-6780a-3p hsa-miR-208a-5p hsa-miR-6881-3p hsa-miR-208b-5p hsa-miR-124-3p hsa-miR-16-1-3p hsa-miR-588 hsa-miR-4435 hsa-miR-4264 hsa-miR-4797-3p hsa-miR-4538 hsa-miR-7705 hsa-miR-4453
